Disease: Paraquat Lung
Species: Rattus norvegicus
Database: Rat Genome Database disease ontology annotations
Identifier: DOID:9004018
Synonyms: Paraquat induced lung disease
Parent terms: is a pulmonary edema
Evidence codes: ISO sequence orthology

Genes annotated directly (4):
- Smad7 (SMAD family member 7): ISO from CTD PMID:23590892
- Skil (SKI-like proto-oncogene): ISO from CTD PMID:23590892
- Ccn4 (cellular communication network factor 4): ISO from CTD PMID:35387687
- Tgfb1 (transforming growth factor, beta 1): ISO PMID:24535699
